Organism: Homo sapiens
Source: miEAA, GO Annotations indirect mature

microRNAs (38):
- hsa-miR-1253
- hsa-miR-1260a
- hsa-miR-1260b
- hsa-miR-130b-5p
- hsa-miR-146a-3p
- hsa-miR-188-3p
- hsa-miR-1914-3p
- hsa-miR-301a-5p
- hsa-miR-301b-5p
- hsa-miR-3156-3p
- hsa-miR-3184-5p
- hsa-miR-3191-5p
- hsa-miR-3915
- hsa-miR-3921
- hsa-miR-3928-3p
- hsa-miR-423-5p
- hsa-miR-4251
- hsa-miR-4301
- hsa-miR-4329
- hsa-miR-4511
- hsa-miR-4653-5p
- hsa-miR-4768-5p
- hsa-miR-497-3p
- hsa-miR-513b-3p
- hsa-miR-5194
- hsa-miR-616-3p
- hsa-miR-6732-5p
- hsa-miR-6734-5p
- hsa-miR-6738-5p
- hsa-miR-6761-5p
- hsa-miR-6770-5p
- hsa-miR-6809-3p
- hsa-miR-6833-3p
- hsa-miR-6846-3p
- hsa-miR-6859-3p
- hsa-miR-7160-5p
- hsa-miR-7704
- hsa-miR-7844-5p

microRNA set: negative regulation of antigen processing and presentation of peptide antigen via MHC class II (GO:0002587)
